spinal cord oligodendrocyte cell differentiation
Rattus norvegicus, Gene Ontology annotations

The process in which neuroepithelial cells in the neural tube acquire specialized structural and/or functional features of oligodendrocytes. Oligodendrocytes are non-neuronal cells. The primary function of oligodendrocytes is the myelination of nerve axons in the central nervous system. Differentiation includes the processes involved in commitment of a cell to a specific fate.

Identifier: GO:0021529
Parent terms: is a cell differentiation in spinal cord; is a oligodendrocyte differentiation
Child terms with annotated genes: spinal cord oligodendrocyte cell fate specification (3)
Aspect: biological process
Evidence codes: ISO sequence orthology

Genes annotated directly (5):
- Olig2 (oligodendrocyte transcription factor 2): acts upstream of or within, ISO
- Nkx2-2 (NK2 homeobox 2): acts upstream of or within, ISO
- Sox13 (SRY-box transcription factor 13): involved in, ISO
- Sox6 (SRY-box transcription factor 6): involved in, ISO
- Ascl1 (achaete-scute family bHLH transcription factor 1): acts upstream of or within, ISO
